Organism: Homo sapiens
Source: Human Phenotype Ontology gene annotations

Genes with this phenotype in their diseases (2):
- EXT1 (exostosin glycosyltransferase 1): exostoses, multiple, type 1 (OMIM:133700)
- EXT2 (exostosin glycosyltransferase 2): exostoses, multiple, type 2 (OMIM:133701)

Phenotype: Madelung-like forearm deformities
Identifier: HP:0003068
Parent terms: is a Abnormal morphology of the radius
